egg size defective early emb WBPhenotype:0000044
Caenorhabditis elegans, WormEnrichr library Phenotypes WormBase 2018

Set type: genes associated with a phenotype

Genes (11):
cid-1, manf-1, pqn-59, nca-2, F17C8.6, ima-3, imb-3, unc-80, ptc-1, C27D9.1, F21H12.2
